# blood vessel endothelial cell differentiation

Organism: Homo sapiens
Source: miEAA, miRPathDB GO Biological process mature

microRNAs (2):
hsa-miR-181a-5p, hsa-miR-9-5p
